Organism: Homo sapiens
Source: GenCC gene-disease validity submissions

Genes (1):
- DNMT3B (DNA methyltransferase 3 beta): definitive (autosomal recessive, Ambry Genetics); definitive (autosomal recessive, ClinGen) PMID:10555141 PMID:10588719; strong (autosomal recessive, Labcorp Genetics (formerly Invitae)) PMID:10555141 PMID:11102980; definitive (autosomal recessive, G2P) PMID:10555141 PMID:10647011; 1 more

Disease: immunodeficiency-centromeric instability-facial anomalies syndrome 1
Identifier: MONDO:0009454
